hemochromatosis type 2A
Xenopus tropicalis, Alliance of Genome Resources disease annotations

A hemochromatosis type 2 that has material basis in homozygous or compound heterozygous mutation in the HJV gene on chromosome 1q21.

Identifier: DOID:0111027
Synonyms: HFE2A; HJV-related condition
Parent terms: is a hemochromatosis type 2
Evidence codes: IEA electronic annotation

Associated genes (1):
- hjv (hemojuvelin BMP co-receptor): implicated via orthology, IEA based on HJV (Hsa), Hjv (Mmu)
